GO0046332 smad binding
Rattus norvegicus, miEAA, miRWalk GO mature

microRNAs (12):
- rno-miR-30e-5p
- rno-miR-130a-3p
- rno-miR-30c-5p
- rno-miR-382-5p
- rno-miR-290
- rno-miR-30a-5p
- rno-miR-30b-5p
- rno-miR-29a-3p
- rno-miR-146a-5p
- rno-miR-23b-3p
- rno-miR-1-3p
- rno-miR-29b-3p
